Gene set: calcium-dependent phospholipid binding
Species: Homo sapiens
Database: Harmonizome dataset GO Molecular Function Annotations 2015
Description: Interacting selectively and non-covalently with phospholipids, a class of lipids containing phosphoric acid as a mono- or diester, in the presence of calcium. (Gene Ontology, GO_0005544)
Link: http://amigo.geneontology.org/amigo/term/GO:0005544
Set type: molecular function

Genes (50):
SYT17, PCLO, SYT11, SYT13, MCTP2, PLA2G4A, SYT12, ANXA6, ANXA7, RPH3AL, DOC2B, C2CD5, SYT1, CPNE1, ESYT2, ANXA9, ANXA8, C2CD4B, SYT2, C2CD4A, SYT6, SYTL4, SYT5, SYT4, SYTL5,
ANXA5, ANXA2, MCTP1, SYT7, SYTL3, SYTL1, SYTL2, ANXA8L1, ANXA4, SYT3, ANXA11, DYSF, CPNE3, SYT16, DOC2A, TC2N, RPH3A, SYT8, ANXA3, ANXA1, ANXA13, SYT9, SYT14, SYT10, ANXA10
